ABplppapap
Caenorhabditis elegans, WormBase anatomy annotations

embryonic cell

Identifier: WBbt:0006570
Parent terms: is a embryonic cell

Genes expressed here (6):
- C50F7.5 (Basic proline-rich protein): WBPaper00040986
- egl-18 (Putative transcription factor egl-18): WBPaper00004833
- elt-6 (Transcription factor elt-6): WBPaper00004833
- hcp-3 (Histone H3-like centromeric protein hcp-3): uncertain, WBPaper00005281
- myrf-2 (Myelin regulatory factor homolog 2, N-terminal): WBPaper00040986
- ten-1 (EGF-like domain-containing protein;Teneurin-1;Tox-GHH domain-containing protein): WBPaper00025239
